phosphatidylcholine biosynthetic process
Xenopus tropicalis, Gene Ontology annotations

The chemical reactions and pathways resulting in the formation of phosphatidylcholines, any of a class of glycerophospholipids in which the phosphatidyl group is esterified to the hydroxyl group of choline.

Identifier: GO:0006656
Synonyms: phosphatidylcholine anabolism; phosphatidylcholine biosynthesis; phosphatidylcholine formation; phosphatidylcholine synthesis
Parent terms: is a phosphatidylcholine metabolic process; is a glycerophospholipid biosynthetic process
Child terms with annotated genes: CDP-choline pathway (4)
Aspect: biological process
Evidence codes: IBA biological aspect of ancestor; IEA electronic annotation

Genes annotated directly (3):
- lpcat3 (lysophosphatidylcholine acyltransferase 3): involved in, IBA
- pemt (phosphatidylethanolamine N-methyltransferase): acts upstream of or within, IEA | involved in, IBA
- pmt (phosphoethanolamine methyltransferase): involved in, IBA

Genes annotated directly: acts upstream of or within, IEA (4):
- chpt1 (choline phosphotransferase 1)
- pcyt1b (phosphate cytidylyltransferase 1B, choline)
- pcyt1a (phosphate cytidylyltransferase 1A, choline)
- cept1 (choline/ethanolamine phosphotransferase 1)

Further genes annotated to more specific terms (2):
chkb, chka
